Organism: Homo sapiens
Source: DSigDB
Evidence: PubChem bioassay activity

Targets (5):
- BLM (BLM RecQ like helicase): Potency 17.7828 uM
- EHMT2 (euchromatic histone lysine methyltransferase 2): Potency 10.0 uM
- MPHOSPH8 (M-phase phosphoprotein 8): Potency 50.1187 uM
- NPSR1 (neuropeptide S receptor 1): Potency 12.5893 uM
- TDP1 (tyrosyl-DNA phosphodiesterase 1): Potency 6.5131 uM; Potency 12.9953 uM

Compound: Methoctramine
